# abnormal urine potassium level

Organism: Mus musculus (genes given as human orthologs)
Source: Harmonizome dataset MPO Gene-Phenotype Associations
Set type: phenotype
Association: gene-phenotype associations from phenotyping studies of knockout mice
Measurement: association by various assays depending on phenotype

any change in the amount of potassium in the urine (Mammalian Phenotype Ontology, MP_0004820)

Genes (27):
SLC12A1 UPK2 GUCA2B SLC4A11 WNK4 SCTR VDR HSD11B2 SCNN1G AKR1B1 ATP12A CYP4A11 CLDN7 AGTR1 CLN3 SGK1 TFCP2L1 SLC5A2 UMOD ADCY6 ACE TGFB1 VAV3 SLC2A9 ADAMTS1
AGT STK39

Link: http://www.informatics.jax.org/searches/Phat.cgi?id=MP:0004820
